# positive regulation of antibody-dependent cellular cytotoxicity

Organism: Macaca mulatta
Source: Gene Ontology annotations
Aspect: biological process
Evidence codes: IEA electronic annotation

Any process that activates or increases the frequency, rate or extent of antibody-dependent cellular cytotoxicity.

Genes annotated directly (1):
- MAMU-E (major histocompatibility complex, class I, E): involved in, IEA

Identifier: GO:0001815
Synonyms: positive regulation of antibody dependent cell death; positive regulation of antibody dependent cell killing; positive regulation of antibody-dependent cell death; positive regulation of antibody-dependent cell killing; up regulation of antibody-dependent cellular cytotoxicity; up-regulation of antibody-dependent cellular cytotoxicity
Parent terms: is a positive regulation of type IIa hypersensitivity; is a regulation of antibody-dependent cellular cytotoxicity; is a positive regulation of leukocyte mediated cytotoxicity
Regulates: positively regulates antibody-dependent cellular cytotoxicity
